Gene set: Peripheral type neurofibromatosis
Species: Homo sapiens
Database: Enrichr library Rare Diseases GeneRIF Gene Lists
Set type: genes associated with a disease
Resource: https://www.ncbi.nlm.nih.gov/gene/about-generif

Genes (103):
BRD4, FABP7, H3C1, BRAF, RAC1, CCN1, EED, EZH2, PBK, MAP2K2, TNC, MAGEA3, PIK3CA, MIR29C, JUN, SOX9, CD34, SERPINF1, CHEK2, FOS, KIR2DL5A, CXCL12, SOX10, NRG1, CDKN2B-AS1,
TPT1, KDM2B, CCN4, MAF, TYK2, MAP2K1, BMP2, PTEN, CXCR4, GAP43, SMARCB1, BCL2L1, BIRC5, IGF1R, MIR204, NF1, CRABP2, DACH1, BNIP3, APOB, L1CAM, CDKN2A, MUC16, MIR10B, KRAS,
AURKA, SPP1, SIX1, CDKN2B, EYA4, CSNK2A1, KDR, CALM1, SPRED1, MEIS1, TNFSF10, TNXB, ERBB2, TP53, TOP2A, NEK2, HMMR, CTNNA3, PDPN, HSF1, SUZ12, MME, EGFR, CD44, NRAS,
MTOR, TERT, IL12RB1, STAT3, PDGFRA, BUB1B, APOBEC1, HIF1A, TPX2, MMP13, MAGEB2, CTNNB1, BRCA1, RALA, NF2, LZTR1, CCN5, KIT, VEGFA, FGF2, TK1, TAGLN, AKT1, SMARCE1, RASSF1,
AXL, CCN3, AHR
